GO0031575 mitotic cell cycle g1 s transition checkpoint
Homo sapiens, miEAA, miRWalk GO mature

microRNAs (30):
hsa-miR-181a-5p hsa-miR-215-5p hsa-miR-615-3p hsa-miR-106a-5p hsa-miR-99a-5p hsa-miR-23b-3p hsa-miR-26a-5p hsa-miR-30c-5p hsa-miR-24-3p hsa-miR-20a-5p hsa-miR-675-5p hsa-miR-21-5p hsa-miR-93-5p hsa-miR-143-3p hsa-miR-17-5p hsa-miR-130b-3p hsa-miR-744-5p hsa-miR-192-5p hsa-miR-335-5p hsa-miR-100-5p hsa-miR-633 hsa-miR-149-5p hsa-miR-212-3p hsa-miR-374b-5p hsa-miR-106b-5p
hsa-miR-375-3p hsa-miR-132-3p hsa-miR-181d-5p hsa-let-7a-5p hsa-miR-98-5p
